Organism: Drosophila melanogaster
Source: Gene Ontology annotations
Aspect: molecular function
Evidence codes: IBA biological aspect of ancestor; IDA direct assay; IPI physical interaction

Genes annotated directly (7):
- nxf2 (nuclear RNA export factor 2): enables, IDA (has input piwi; has input Lam; part of transposable element silencing by piRNA-mediated heterochromatin formation; part of protein localization to nuclear periphery) PMID:34337769
- Cenp-C (Centromeric protein-C): enables, IDA (has input cal1) PMID:24469636
- Clamp: enables, IDA (has end location X chromosome located dosage compensation complex, transcription activating) PMID:23873939
- kipf (kipferl): enables, IPI with rhi PMID:36193674
- cal1 (chromosome alignment defect 1): enables, IPI with cid, Cenp-C PMID:20940262
- msl-2 (male-specific lethal 2): enables, IDA (has input X chromosome located dosage compensation complex, transcription activating) PMID:18724933; IDA (has input X chromosome located dosage compensation complex, transcription activating) PMID:27580037; IDA (part of protein localization to chromatin; has input X chromosome located dosage compensation complex, transcription activating; directly positively regulates histone reader activity) PMID:27580037; IDA (has input X chromosome located dosage compensation complex, transcription activating) PMID:33208948; 2 more
- snoRNA:U3:9B (ncRNA): enables, IDA (has input brahma complex) PMID:40737091

Genes annotated directly: enables, IBA (5):
- barc (barricade)
- CG42304 (uncharacterized protein)
- MBD-like (Methyl-CpG binding domain protein-like)
- mus101 (mutagen-sensitive 101)
- Rad17 (Rad17)

Further genes annotated to more specific terms (30):
- E(bx) (Enhancer of bithorax)
- Ing5 (Inhibitor of growth family member 5)
- Kdm5 (Lysine demethylase 5)
- wds (will die slowly)
- brm (brahma)
- Jasper (JIL-1 anchoring and stabilizing protein)
- upSET (upSET)
- Alh (Alhambra)
- Br140 (Bromodomain-containing protein, 140kD)
- Cap-D3 (Chromosome associated protein D3)
- MRG15 (MORF-related gene 15)
- Sfmbt (Scm-related gene containing four mbt domains)
- pygo (pygopus)
- Brd7-9 (Bromodomain containing 7/9)
- CG8569 (uncharacterized protein)
- rno (rhinoceros)
- HP1c (Heterochromatin Protein 1c)
- Zmynd8 (Zinc finger MYND-type containing 8)
- CG8677 (uncharacterized protein)
- CG7379 (uncharacterized protein)
- Tdrd3 (Tudor domain containing 3)
- Sgf29 (SAGA-associated factor 29kDa)
- ADD1 (ADD domain-containing protein 1)
- CG15439 (uncharacterized protein)
- Pc (Polycomb)
- CG10931 (uncharacterized protein)
- Ing3 (Inhibitor of growth family, member 3)
- Pcl (Polycomblike)
- msl-3 (male-specific lethal 3)
- fs(1)h (female sterile (1) homeotic)

GO term: chromatin-protein adaptor activity
An adaptor activity that brings together a protein and a region of the chromatin, such as a nucleosome, to establish or maintain the chromatin localization of the protein, or the complex to which it belongs.
Identifier: GO:0140463
Synonyms: chromatin adaptor; chromatin adaptor activity; chromatin receptor; chromatin-protein adaptor; protein-chromatin adaptor activity
Parent terms: is a protein-macromolecule adaptor activity
Child terms with annotated genes: histone reader activity (30)
